# Dicyclomine hydrochloride

Organism: Homo sapiens
Source: DSigDB
Evidence: approved drug, ChEMBL activity

Targets (1):
- CYP3A4 (cytochrome P450 family 3 subfamily A member 4): Potency 5011.9 nM
